Organism: Sus scrofa
Source: Gene Ontology annotations
Aspect: molecular function
Evidence codes: IBA biological aspect of ancestor; IEA electronic annotation

Genes annotated directly (2):
- PTPN6 (protein tyrosine phosphatase non-receptor type 6): enables, IBA; IEA
- SHB (SH2 domain containing adaptor protein B): enables, IBA; IEA

Genes annotated directly: enables, IEA (31):
- ABL1 (ABL proto-oncogene 1, non-receptor tyrosine kinase)
- ABL2 (ABL proto-oncogene 2, non-receptor tyrosine kinase)
- BCAR3 (BCAR3 adaptor protein, NSP family member)
- CBL (Cbl proto-oncogene)
- CBLB (Cbl proto-oncogene B)
- CBLC (Cbl proto-oncogene C)
- CRK (CRK proto-oncogene, adaptor protein)
- CRKL (CRK like proto-oncogene, adaptor protein)
- FGR (FGR proto-oncogene, Src family tyrosine kinase)
- HCK (HCK proto-oncogene, Src family tyrosine kinase)
- IRS1 (insulin receptor substrate 1)
- LCK (LCK proto-oncogene, Src family tyrosine kinase)
- LDLRAP1 (low density lipoprotein receptor adaptor protein 1)
- MAPK3 (mitogen-activated protein kinase 3)
- PIK3R1 (phosphoinositide-3-kinase regulatory subunit 1)
- PIK3R2 (phosphoinositide-3-kinase regulatory subunit 2)
- PIK3R3 (phosphoinositide-3-kinase regulatory subunit 3)
- PLCG2 (phospholipase C gamma 2)
- PTPN11 (protein tyrosine phosphatase non-receptor type 11)
- PTPN3 (protein tyrosine phosphatase non-receptor type 3)
- PTPN5 (protein tyrosine phosphatase non-receptor type 5)
- RASA1 (RAS p21 protein activator 1)
- SH2D3A (SH2 domain containing 3A)
- SH2D3C (SH2 domain containing 3C)
- SHC1 (SHC adaptor protein 1)
- SHC3 (SHC adaptor protein 3)
- STAP1 (signal transducing adaptor family member 1)
- SYK (spleen associated tyrosine kinase)
- VAV1 (vav guanine nucleotide exchange factor 1)
- VAV2 (vav guanine nucleotide exchange factor 2)
- YES1 (YES proto-oncogene 1, Src family tyrosine kinase)

Genes annotated directly: enables, IBA (7):
GRAP GRAP2 SAMSN1 SHD SHE SHF SLA2

GO term: phosphotyrosine residue binding
Binding to a phosphorylated tyrosine residue within a protein.
Identifier: GO:0001784
Parent terms: is a protein phosphorylated amino acid binding
